GO term: cochlea development
Species: Macaca mulatta
Database: Gene Ontology annotations
Description: The progression of the cochlea over time from its formation to the mature structure. The cochlea is the snail-shaped portion of the inner ear that is responsible for the detection of sound.
Identifier: GO:0090102
Parent terms: is a animal gross anatomical part developmental process; part of inner ear development
Child terms with annotated genes: cochlea morphogenesis (10)
Aspect: biological process
Evidence codes: IEA electronic annotation

Genes annotated directly: involved in, IEA (13):
NEUROG1, GABRB3, TIFAB, SOBP, GABRB2, ADAM10, HOXA1, ATP2B2, EPHA4, GABRA5, MCM2, KCNQ1, PAFAH1B1

Further genes annotated to more specific terms (7):
HPN, MYO3B, NECTIN1, NECTIN3, POU3F4, SOX9, TBX2
